COPI-coated vesicle
Schizosaccharomyces pombe, Gene Ontology annotations

A vesicle with a coat formed of the COPI coat complex proteins. COPI-coated vesicles are found associated with Golgi membranes at steady state, are involved in Golgi to endoplasmic reticulum (retrograde) vesicle transport, and possibly also in intra-Golgi transport.

Identifier: GO:0030137
Parent terms: is a Golgi-associated vesicle; is a coated vesicle
Child terms with annotated genes: COPI-coated vesicle membrane (9)
Aspect: cellular component
Evidence codes: ISO sequence orthology; ISS sequence or structural similarity

Genes annotated directly (4):
- glo3 (ARF GTPase-activating protein): is active in, ISO
- pdh1 (protein pdh1): is active in, ISO
- rbd4 (rhomboid family protease): is active in, ISO
- rer1 (Rer1 family protein): is active in, ISS

Further genes annotated to more specific terms (9):
- ret2 (coatomer delta subunit Ret2)
- sec21 (coatomer gamma subunit Sec21)
- sec71 (Sec7 domain-containing protein sec71)
- sec26 (coatomer beta subunit Sec26)
- cop1 (coatomer alpha subunit protein)
- sec72 (Sec7 domain-containing protein sec72)
- ret3 (coatomer zeta subunit protein)
- sec27 (coatomer beta' subunit protein)
- sec28 (coatomer epsilon subunit protein)
